Organism: Homo sapiens
Source: DisGeNET, curated associations
Class: Neoplastic Process

Associated genes (5):
- TP53 (tumor protein p53): score 0.50; CGI; 0 papers
- FGFR3 (fibroblast growth factor receptor 3): score 0.46; CGI; 0 papers
- STK11 (serine/threonine kinase 11): score 0.39; UNIPROT; 0 papers
- KRAS (KRas proto-oncogene, GTPase): score 0.35; CGI; 0 papers
- HRAS (HRas proto-oncogene, GTPase): score 0.33; CGI; 0 papers

Disease: Cervix carcinoma
UMLS: C0302592
